Chronic Tubulointerstitial Nephropathy
Rattus norvegicus, Rat Genome Database disease ontology annotations

Identifier: DOID:9001614
Synonyms: tubulointerstitial nephropathy
Parent terms: is a interstitial nephritis
Evidence codes: IEP expression pattern; ISO sequence orthology

Genes annotated directly (4):
- Ccl2 (C-C motif chemokine ligand 2): IEP PMID:10844611; IEP PMID:11135063
- Edn1 (endothelin 1): IEP PMID:9893116
- Hmox1 (heme oxygenase 1): ISO PMID:11135063
- Nfe2l2 (NFE2 like bZIP transcription factor 2): IEP PMID:23512109
